Organism: Gallus gallus
Source: Gene Ontology annotations
Aspect: biological process
Evidence codes: IBA biological aspect of ancestor; IEA electronic annotation

Genes annotated directly (1):
- EFHD2 (EF-hand domain family member D2): involved in, IEA

Genes annotated directly: involved in, IBA (6):
BAIAP2 BAIAP2L1 BAIAP2L2 DPYSL3 GAS2L2 GAS2L3

GO term: actin crosslink formation
The process in which two or more actin filaments are connected together by proteins that act as crosslinks between the filaments. The crosslinked filaments may be on the same or differing axes.
Identifier: GO:0051764
Synonyms: actin crosslinking; formation of actin crosslink
Parent terms: is a actin filament organization
